abnormal conditioned place preference behavior
Rattus norvegicus, Rat Genome Database, Mammalian Phenotype annotations

anomaly in the ability of an animal to learn and remember an association between a putative rewarding internal state produced by a xenobiotic or drug with a neutral, unchanging environment

Identifier: MP:0009711
Synonyms: abnormal conditioned place preference behaviour
Parent terms: is a abnormal associative learning
Child terms with annotated genes: impaired conditioned place preference behavior (2); enhanced conditioned place preference behavior (2)

Genes whose perturbation gives this phenotype (1):
- Pnoc (prepronociceptin): PMID:10980274

Further genes annotated to more specific terms (3):
- Bdnf (brain-derived neurotrophic factor)
- Slc6a4 (solute carrier family 6 member 4)
- Oprl1 (opioid related nociceptin receptor 1)
